# cyclin-dependent protein kinase holoenzyme complex (GO:0000307)

Organism: Homo sapiens
Source: miEAA, GO Annotations indirect mature

microRNAs (1139):
hsa-let-7a-2-3p, hsa-let-7a-3p, hsa-let-7a-5p, hsa-let-7b-5p, hsa-let-7c-3p, hsa-let-7c-5p, hsa-let-7d-5p, hsa-let-7e-5p, hsa-let-7f-5p, hsa-let-7g-3p, hsa-let-7g-5p, hsa-let-7i-5p, hsa-miR-1-3p, hsa-miR-1-5p, hsa-miR-100-3p, hsa-miR-100-5p, hsa-miR-101-3p, hsa-miR-103a-3p, hsa-miR-105-5p, hsa-miR-106a-3p, hsa-miR-106a-5p, hsa-miR-106b-5p, hsa-miR-107, hsa-miR-10a-5p, hsa-miR-10b-3p,
hsa-miR-10b-5p, hsa-miR-1179, hsa-miR-1193, hsa-miR-1197, hsa-miR-1199-3p, hsa-miR-1199-5p, hsa-miR-1200, hsa-miR-1205, hsa-miR-1207-5p, hsa-miR-122-3p, hsa-miR-122-5p, hsa-miR-1225-3p, hsa-miR-1228-3p, hsa-miR-1229-3p, hsa-miR-122b-3p, hsa-miR-122b-5p, hsa-miR-1233-3p, hsa-miR-1233-5p, hsa-miR-1234-3p, hsa-miR-1236-3p, hsa-miR-1236-5p, hsa-miR-1237-3p, hsa-miR-1237-5p, hsa-miR-124-3p, hsa-miR-1243,
hsa-miR-1246, hsa-miR-1248, hsa-miR-1249-5p, hsa-miR-1252-5p, hsa-miR-1253, hsa-miR-1255a, hsa-miR-1255b-5p, hsa-miR-1257, hsa-miR-125a-3p, hsa-miR-125a-5p, hsa-miR-125b-5p, hsa-miR-1260b, hsa-miR-1262, hsa-miR-1263, hsa-miR-1266-3p, hsa-miR-1267, hsa-miR-1271-5p, hsa-miR-1273h-3p, hsa-miR-1273h-5p, hsa-miR-1275, hsa-miR-1276, hsa-miR-1277-5p, hsa-miR-1281, hsa-miR-1286, hsa-miR-1288-3p,
hsa-miR-129-2-3p, hsa-miR-129-5p, hsa-miR-1292-3p, hsa-miR-1293, hsa-miR-1295b-3p, hsa-miR-1296-3p, hsa-miR-1296-5p, hsa-miR-1297, hsa-miR-1298-3p, hsa-miR-1298-5p, hsa-miR-1299, hsa-miR-1303, hsa-miR-1304-5p, hsa-miR-1306-3p, hsa-miR-1307-3p, hsa-miR-130a-3p, hsa-miR-130b-3p, hsa-miR-132-3p, hsa-miR-1321, hsa-miR-133a-3p, hsa-miR-133b, hsa-miR-134-5p, hsa-miR-1343-5p, hsa-miR-137-3p, hsa-miR-138-1-3p,
hsa-miR-138-5p, hsa-miR-139-3p, hsa-miR-140-3p, hsa-miR-142-3p, hsa-miR-142-5p, hsa-miR-145-3p, hsa-miR-145-5p, hsa-miR-1468-3p, hsa-miR-146a-5p, hsa-miR-146b-3p, hsa-miR-146b-5p, hsa-miR-1471, hsa-miR-147a, hsa-miR-148a-3p, hsa-miR-148b-3p, hsa-miR-149-3p, hsa-miR-150-5p, hsa-miR-152-3p, hsa-miR-1537-5p, hsa-miR-154-5p, hsa-miR-155-3p, hsa-miR-155-5p, hsa-miR-1587, hsa-miR-15a-5p, hsa-miR-15b-3p,
hsa-miR-15b-5p, hsa-miR-16-1-3p, hsa-miR-16-5p, hsa-miR-17-3p, hsa-miR-17-5p, hsa-miR-181a-5p, hsa-miR-181b-5p, hsa-miR-181c-5p, hsa-miR-181d-5p, hsa-miR-182-5p, hsa-miR-1825, hsa-miR-183-3p, hsa-miR-183-5p, hsa-miR-185-5p, hsa-miR-186-3p, hsa-miR-186-5p, hsa-miR-187-5p, hsa-miR-18a-3p, hsa-miR-18a-5p, hsa-miR-18b-5p, hsa-miR-1908-5p, hsa-miR-1909-3p, hsa-miR-191-5p, hsa-miR-1910-3p, hsa-miR-1911-3p,
hsa-miR-1913, hsa-miR-1915-5p, hsa-miR-192-3p, hsa-miR-192-5p, hsa-miR-193a-3p, hsa-miR-193b-3p, hsa-miR-195-3p, hsa-miR-195-5p, hsa-miR-196a-5p, hsa-miR-196b-5p, hsa-miR-197-3p, hsa-miR-1972, hsa-miR-1976, hsa-miR-198, hsa-miR-199a-3p, hsa-miR-199a-5p, hsa-miR-199b-5p, hsa-miR-19a-3p, hsa-miR-19b-1-5p, hsa-miR-19b-3p, hsa-miR-200a-3p, hsa-miR-200a-5p, hsa-miR-200b-5p, hsa-miR-200c-3p, hsa-miR-202-3p,
hsa-miR-203a-3p, hsa-miR-203a-5p, hsa-miR-204-3p, hsa-miR-205-5p, hsa-miR-2053, hsa-miR-2054, hsa-miR-206, hsa-miR-208a-3p, hsa-miR-208b-3p, hsa-miR-20a-5p, hsa-miR-20b-3p, hsa-miR-20b-5p, hsa-miR-21-3p, hsa-miR-21-5p, hsa-miR-211-3p, hsa-miR-211-5p, hsa-miR-2114-3p, hsa-miR-2115-5p, hsa-miR-2116-3p, hsa-miR-212-3p, hsa-miR-212-5p, hsa-miR-214-3p, hsa-miR-214-5p, hsa-miR-215-5p, hsa-miR-216a-5p,
hsa-miR-216b-3p, hsa-miR-216b-5p, hsa-miR-218-5p, hsa-miR-219a-1-3p, hsa-miR-219a-2-3p, hsa-miR-22-3p, hsa-miR-221-3p, hsa-miR-222-3p, hsa-miR-222-5p, hsa-miR-223-3p, hsa-miR-223-5p, hsa-miR-224-5p, hsa-miR-2276-3p, hsa-miR-2277-3p, hsa-miR-2355-5p, hsa-miR-2392, hsa-miR-23b-3p, hsa-miR-24-3p, hsa-miR-2467-3p, hsa-miR-2467-5p, hsa-miR-25-3p, hsa-miR-25-5p, hsa-miR-2681-5p, hsa-miR-2682-3p, hsa-miR-2682-5p,
hsa-miR-26a-5p, hsa-miR-26b-5p, hsa-miR-27a-3p, hsa-miR-27b-3p, hsa-miR-28-5p, hsa-miR-2861, hsa-miR-2909, hsa-miR-298, hsa-miR-299-5p, hsa-miR-29a-3p, hsa-miR-29b-3p, hsa-miR-29c-3p, hsa-miR-301a-3p, hsa-miR-301a-5p, hsa-miR-301b-3p, hsa-miR-301b-5p, hsa-miR-302a-3p, hsa-miR-302a-5p, hsa-miR-302b-3p, hsa-miR-302b-5p, hsa-miR-302c-3p, hsa-miR-302c-5p, hsa-miR-302d-3p, hsa-miR-302d-5p, hsa-miR-302e,
hsa-miR-302f, hsa-miR-3074-5p, hsa-miR-30a-3p, hsa-miR-30a-5p, hsa-miR-30b-3p, hsa-miR-30b-5p, hsa-miR-30c-1-3p, hsa-miR-30c-2-3p, hsa-miR-30c-5p, hsa-miR-30d-5p, hsa-miR-30e-5p, hsa-miR-31-5p, hsa-miR-3118, hsa-miR-3120-3p, hsa-miR-3122, hsa-miR-3125, hsa-miR-3126-5p, hsa-miR-3130-5p, hsa-miR-3134, hsa-miR-3135a, hsa-miR-3135b, hsa-miR-3137, hsa-miR-3138, hsa-miR-3139, hsa-miR-3143,
hsa-miR-3147, hsa-miR-3148, hsa-miR-3150a-3p, hsa-miR-3150b-3p, hsa-miR-3153, hsa-miR-3155a, hsa-miR-3155b, hsa-miR-3157-5p, hsa-miR-3158-3p, hsa-miR-3159, hsa-miR-3160-3p, hsa-miR-3161, hsa-miR-3163, hsa-miR-3164, hsa-miR-3169, hsa-miR-3170, hsa-miR-3173-3p, hsa-miR-3173-5p, hsa-miR-3174, hsa-miR-3175, hsa-miR-3179, hsa-miR-3180, hsa-miR-3180-3p, hsa-miR-3188, hsa-miR-3189-3p,
hsa-miR-3189-5p, hsa-miR-3191-5p, hsa-miR-3194-3p, hsa-miR-3196, hsa-miR-32-5p, hsa-miR-3200-5p, hsa-miR-3202, hsa-miR-320a-3p, hsa-miR-320b, hsa-miR-320c, hsa-miR-320d, hsa-miR-323a-5p, hsa-miR-323b-3p, hsa-miR-324-3p, hsa-miR-324-5p, hsa-miR-326, hsa-miR-328-5p, hsa-miR-329-3p, hsa-miR-330-5p, hsa-miR-335-5p, hsa-miR-338-3p, hsa-miR-339-5p, hsa-miR-33a-3p, hsa-miR-33a-5p, hsa-miR-340-3p,
hsa-miR-340-5p, hsa-miR-342-3p, hsa-miR-342-5p, hsa-miR-345-3p, hsa-miR-345-5p, hsa-miR-34a-3p, hsa-miR-34a-5p, hsa-miR-34b-3p, hsa-miR-34b-5p, hsa-miR-34c-5p, hsa-miR-3606-3p, hsa-miR-3609, hsa-miR-361-5p, hsa-miR-3613-3p, hsa-miR-3613-5p, hsa-miR-3616-3p, hsa-miR-3617-5p, hsa-miR-3619-5p, hsa-miR-362-3p, hsa-miR-362-5p, hsa-miR-3620-3p, hsa-miR-3620-5p, hsa-miR-3622b-5p, hsa-miR-363-3p, hsa-miR-3648,
hsa-miR-3652, hsa-miR-3659, hsa-miR-365a-3p, hsa-miR-365b-3p, hsa-miR-3663-3p, hsa-miR-3663-5p, hsa-miR-3664-5p, hsa-miR-3665, hsa-miR-3666, hsa-miR-3668, hsa-miR-367-3p, hsa-miR-367-5p, hsa-miR-3671, hsa-miR-3672, hsa-miR-3678-3p, hsa-miR-3681-5p, hsa-miR-3682-5p, hsa-miR-3685, hsa-miR-3688-5p, hsa-miR-3689a-3p, hsa-miR-3689b-3p, hsa-miR-3689c, hsa-miR-3689d, hsa-miR-369-3p, hsa-miR-3691-5p,
hsa-miR-370-3p, hsa-miR-3713, hsa-miR-3714, hsa-miR-371a-5p, hsa-miR-371b-5p, hsa-miR-372-3p, hsa-miR-372-5p, hsa-miR-373-3p, hsa-miR-373-5p, hsa-miR-374a-5p, hsa-miR-374b-5p, hsa-miR-376a-3p, hsa-miR-376c-3p, hsa-miR-378a-3p, hsa-miR-378a-5p, hsa-miR-380-5p, hsa-miR-382-5p, hsa-miR-383-3p, hsa-miR-383-5p, hsa-miR-384, hsa-miR-3907, hsa-miR-3910, hsa-miR-3911, hsa-miR-3913-5p, hsa-miR-3915,
hsa-miR-3916, hsa-miR-3919, hsa-miR-3922-5p, hsa-miR-3927-3p, hsa-miR-3928-3p, hsa-miR-3929, hsa-miR-3934-5p, hsa-miR-3937, hsa-miR-3940-5p, hsa-miR-3941, hsa-miR-3973, hsa-miR-3975, hsa-miR-3976, hsa-miR-410-3p, hsa-miR-423-3p, hsa-miR-423-5p, hsa-miR-424-5p, hsa-miR-425-5p, hsa-miR-4252, hsa-miR-4254, hsa-miR-4256, hsa-miR-4257, hsa-miR-4260, hsa-miR-4261, hsa-miR-4262,
hsa-miR-4265, hsa-miR-4267, hsa-miR-4268, hsa-miR-4269, hsa-miR-4270, hsa-miR-4271, hsa-miR-4275, hsa-miR-4278, hsa-miR-4279, hsa-miR-4281, hsa-miR-4284, hsa-miR-4289, hsa-miR-4290, hsa-miR-4291, hsa-miR-4295, hsa-miR-4296, hsa-miR-4303, hsa-miR-4306, hsa-miR-4308, hsa-miR-431-5p, hsa-miR-4310, hsa-miR-4311, hsa-miR-4313, hsa-miR-432-3p, hsa-miR-4322,
hsa-miR-4325, hsa-miR-4326, hsa-miR-4329, hsa-miR-4418, hsa-miR-4421, hsa-miR-4422, hsa-miR-4423-5p, hsa-miR-4425, hsa-miR-4426, hsa-miR-4428, hsa-miR-4429, hsa-miR-4430, hsa-miR-4434, hsa-miR-4436a, hsa-miR-4436b-3p, hsa-miR-4441, hsa-miR-4446-3p, hsa-miR-4446-5p, hsa-miR-4447, hsa-miR-4455, hsa-miR-4458, hsa-miR-4464, hsa-miR-4465, hsa-miR-4468, hsa-miR-4472,
hsa-miR-4478, hsa-miR-448, hsa-miR-4482-5p, hsa-miR-4483, hsa-miR-4485-5p, hsa-miR-4487, hsa-miR-4488, hsa-miR-4491, hsa-miR-4492, hsa-miR-4497, hsa-miR-4498, hsa-miR-449a, hsa-miR-449b-3p, hsa-miR-449b-5p, hsa-miR-449c-5p, hsa-miR-4500, hsa-miR-4503, hsa-miR-4504, hsa-miR-4505, hsa-miR-450a-1-3p, hsa-miR-450a-2-3p, hsa-miR-450b-3p, hsa-miR-4510, hsa-miR-4511, hsa-miR-4514,
hsa-miR-4516, hsa-miR-452-5p, hsa-miR-4521, hsa-miR-4524a-3p, hsa-miR-4524a-5p, hsa-miR-4524b-5p, hsa-miR-4525, hsa-miR-4527, hsa-miR-4531, hsa-miR-4533, hsa-miR-4534, hsa-miR-4537, hsa-miR-454-3p, hsa-miR-455-3p, hsa-miR-455-5p, hsa-miR-4632-5p, hsa-miR-4633-3p, hsa-miR-4637, hsa-miR-4638-5p, hsa-miR-4643, hsa-miR-4644, hsa-miR-4645-5p, hsa-miR-4646-5p, hsa-miR-4647, hsa-miR-4648,
hsa-miR-4650-3p, hsa-miR-4651, hsa-miR-4654, hsa-miR-4656, hsa-miR-4657, hsa-miR-4658, hsa-miR-4659a-3p, hsa-miR-4659a-5p, hsa-miR-4659b-3p, hsa-miR-4659b-5p, hsa-miR-466, hsa-miR-4661-3p, hsa-miR-4662b, hsa-miR-4664-5p, hsa-miR-4665-5p, hsa-miR-4666a-3p, hsa-miR-4666a-5p, hsa-miR-4667-5p, hsa-miR-4668-3p, hsa-miR-4668-5p, hsa-miR-4669, hsa-miR-4670-3p, hsa-miR-4672, hsa-miR-4673, hsa-miR-4675,
hsa-miR-4676-5p, hsa-miR-4680-3p, hsa-miR-4681, hsa-miR-4682, hsa-miR-4689, hsa-miR-4690-3p, hsa-miR-4691-3p, hsa-miR-4691-5p, hsa-miR-4692, hsa-miR-4693-3p, hsa-miR-4694-3p, hsa-miR-4695-3p, hsa-miR-4696, hsa-miR-4697-5p, hsa-miR-4700-3p, hsa-miR-4700-5p, hsa-miR-4701-3p, hsa-miR-4705, hsa-miR-4708-5p, hsa-miR-4709-3p, hsa-miR-4713-5p, hsa-miR-4714-5p, hsa-miR-4715-5p, hsa-miR-4716-3p, hsa-miR-4717-3p,
hsa-miR-4717-5p, hsa-miR-4718, hsa-miR-4719, hsa-miR-4720-3p, hsa-miR-4721, hsa-miR-4722-3p, hsa-miR-4722-5p, hsa-miR-4723-5p, hsa-miR-4724-5p, hsa-miR-4725-3p, hsa-miR-4725-5p, hsa-miR-4728-5p, hsa-miR-4731-5p, hsa-miR-4732-5p, hsa-miR-4733-5p, hsa-miR-4735-3p, hsa-miR-4739, hsa-miR-4740-3p, hsa-miR-4741, hsa-miR-4746-3p, hsa-miR-4747-3p, hsa-miR-4747-5p, hsa-miR-4748, hsa-miR-4750-3p, hsa-miR-4753-3p,
hsa-miR-4753-5p, hsa-miR-4756-3p, hsa-miR-4756-5p, hsa-miR-4758-3p, hsa-miR-4761-3p, hsa-miR-4761-5p, hsa-miR-4763-3p, hsa-miR-4768-3p, hsa-miR-4769-3p, hsa-miR-4769-5p, hsa-miR-4772-5p, hsa-miR-4773, hsa-miR-4777-5p, hsa-miR-4778-3p, hsa-miR-4779, hsa-miR-4781-3p, hsa-miR-4782-5p, hsa-miR-4784, hsa-miR-4789-3p, hsa-miR-4793-3p, hsa-miR-4795-5p, hsa-miR-4796-3p, hsa-miR-4797-5p, hsa-miR-4802-5p, hsa-miR-4803,
hsa-miR-4804-3p, hsa-miR-483-3p, hsa-miR-484, hsa-miR-485-5p, hsa-miR-486-3p, hsa-miR-486-5p, hsa-miR-488-5p, hsa-miR-490-3p, hsa-miR-491-3p, hsa-miR-491-5p, hsa-miR-493-5p, hsa-miR-494-3p, hsa-miR-495-3p, hsa-miR-497-5p, hsa-miR-498-5p, hsa-miR-4999-5p, hsa-miR-499a-5p, hsa-miR-5000-3p, hsa-miR-5000-5p, hsa-miR-5001-5p, hsa-miR-5008-5p, hsa-miR-5009-3p, hsa-miR-500b-3p, hsa-miR-500b-5p, hsa-miR-501-3p,
hsa-miR-5010-3p, hsa-miR-5010-5p, hsa-miR-502-3p, hsa-miR-503-5p, hsa-miR-504-3p, hsa-miR-504-5p, hsa-miR-505-3p, hsa-miR-505-5p, hsa-miR-506-3p, hsa-miR-506-5p, hsa-miR-508-5p, hsa-miR-5087, hsa-miR-5088-3p, hsa-miR-5088-5p, hsa-miR-509-3-5p, hsa-miR-509-5p, hsa-miR-5091, hsa-miR-512-5p, hsa-miR-513a-3p, hsa-miR-513a-5p, hsa-miR-513b-3p, hsa-miR-513c-3p, hsa-miR-513c-5p, hsa-miR-514a-5p, hsa-miR-514b-5p,
hsa-miR-515-3p, hsa-miR-516b-5p, hsa-miR-5186, hsa-miR-518c-5p, hsa-miR-518d-5p, hsa-miR-518e-5p, hsa-miR-518f-5p, hsa-miR-5192, hsa-miR-5195-3p, hsa-miR-5196-5p, hsa-miR-5197-3p, hsa-miR-5197-5p, hsa-miR-519a-3p, hsa-miR-519a-5p, hsa-miR-519b-3p, hsa-miR-519b-5p, hsa-miR-519c-3p, hsa-miR-519c-5p, hsa-miR-519d-3p, hsa-miR-519d-5p, hsa-miR-519e-3p, hsa-miR-520a-3p, hsa-miR-520b-3p, hsa-miR-520c-3p, hsa-miR-520c-5p,
hsa-miR-520d-3p, hsa-miR-520e-3p, hsa-miR-520h, hsa-miR-522-5p, hsa-miR-523-5p, hsa-miR-524-5p, hsa-miR-526a-5p, hsa-miR-526b-3p, hsa-miR-532-3p, hsa-miR-539-5p, hsa-miR-541-5p, hsa-miR-542-3p, hsa-miR-544b, hsa-miR-545-3p, hsa-miR-545-5p, hsa-miR-548a-3p, hsa-miR-548a-5p, hsa-miR-548aa, hsa-miR-548ab, hsa-miR-548ac, hsa-miR-548ad-5p, hsa-miR-548ae-3p, hsa-miR-548ae-5p, hsa-miR-548ah-3p, hsa-miR-548ah-5p,
hsa-miR-548aj-3p, hsa-miR-548aj-5p, hsa-miR-548ak, hsa-miR-548am-3p, hsa-miR-548am-5p, hsa-miR-548an, hsa-miR-548ap-3p, hsa-miR-548ap-5p, hsa-miR-548aq-3p, hsa-miR-548aq-5p, hsa-miR-548ar-3p, hsa-miR-548ar-5p, hsa-miR-548as-3p, hsa-miR-548as-5p, hsa-miR-548at-3p, hsa-miR-548au-5p, hsa-miR-548av-5p, hsa-miR-548aw, hsa-miR-548ay-3p, hsa-miR-548ay-5p, hsa-miR-548az-3p, hsa-miR-548b-5p, hsa-miR-548bb-3p, hsa-miR-548bb-5p, hsa-miR-548c-3p,
hsa-miR-548c-5p, hsa-miR-548d-3p, hsa-miR-548d-5p, hsa-miR-548e-3p, hsa-miR-548e-5p, hsa-miR-548f-3p, hsa-miR-548f-5p, hsa-miR-548g-5p, hsa-miR-548h-3p, hsa-miR-548h-5p, hsa-miR-548i, hsa-miR-548j-3p, hsa-miR-548j-5p, hsa-miR-548k, hsa-miR-548m, hsa-miR-548n, hsa-miR-548o-5p, hsa-miR-548t-3p, hsa-miR-548v, hsa-miR-548w, hsa-miR-548x-3p, hsa-miR-548x-5p, hsa-miR-548y, hsa-miR-548z, hsa-miR-551b-5p,
hsa-miR-556-3p, hsa-miR-556-5p, hsa-miR-5571-5p, hsa-miR-5572, hsa-miR-558, hsa-miR-5582-3p, hsa-miR-5582-5p, hsa-miR-5584-5p, hsa-miR-5585-5p, hsa-miR-5586-3p, hsa-miR-5587-5p, hsa-miR-5589-5p, hsa-miR-559, hsa-miR-5590-3p, hsa-miR-5591-3p, hsa-miR-561-5p, hsa-miR-563, hsa-miR-567, hsa-miR-5681a, hsa-miR-5682, hsa-miR-5685, hsa-miR-5688, hsa-miR-5691, hsa-miR-5692a, hsa-miR-5692b,
hsa-miR-5692c, hsa-miR-5694, hsa-miR-5697, hsa-miR-5698, hsa-miR-5699-3p, hsa-miR-5699-5p, hsa-miR-570-3p, hsa-miR-5700, hsa-miR-5703, hsa-miR-5706, hsa-miR-571, hsa-miR-572, hsa-miR-5739, hsa-miR-574-3p, hsa-miR-574-5p, hsa-miR-575, hsa-miR-576-3p, hsa-miR-576-5p, hsa-miR-578, hsa-miR-5787, hsa-miR-581, hsa-miR-582-5p, hsa-miR-583, hsa-miR-589-3p, hsa-miR-590-3p,
hsa-miR-593-3p, hsa-miR-593-5p, hsa-miR-599, hsa-miR-600, hsa-miR-603, hsa-miR-607, hsa-miR-6074, hsa-miR-6077, hsa-miR-608, hsa-miR-6089, hsa-miR-610, hsa-miR-6124, hsa-miR-6127, hsa-miR-6129, hsa-miR-613, hsa-miR-6130, hsa-miR-6132, hsa-miR-6133, hsa-miR-615-3p, hsa-miR-615-5p, hsa-miR-616-3p, hsa-miR-616-5p, hsa-miR-619-3p, hsa-miR-621, hsa-miR-622,
hsa-miR-624-5p, hsa-miR-625-5p, hsa-miR-637, hsa-miR-638, hsa-miR-639, hsa-miR-640, hsa-miR-641, hsa-miR-642a-3p, hsa-miR-642b-3p, hsa-miR-644a, hsa-miR-645, hsa-miR-646, hsa-miR-648, hsa-miR-6499-3p, hsa-miR-6500-3p, hsa-miR-6500-5p, hsa-miR-6501-3p, hsa-miR-6501-5p, hsa-miR-6503-5p, hsa-miR-6505-5p, hsa-miR-6507-5p, hsa-miR-6508-3p, hsa-miR-6508-5p, hsa-miR-651-3p, hsa-miR-6511a-5p,
hsa-miR-6512-3p, hsa-miR-6513-5p, hsa-miR-6515-3p, hsa-miR-6516-5p, hsa-miR-653-3p, hsa-miR-654-3p, hsa-miR-655-5p, hsa-miR-656-3p, hsa-miR-657, hsa-miR-658, hsa-miR-660-5p, hsa-miR-661, hsa-miR-663a, hsa-miR-663b, hsa-miR-665, hsa-miR-668-3p, hsa-miR-670-3p, hsa-miR-6715b-5p, hsa-miR-6716-3p, hsa-miR-6720-5p, hsa-miR-6721-5p, hsa-miR-6722-3p, hsa-miR-6727-3p, hsa-miR-6730-3p, hsa-miR-6731-5p,
hsa-miR-6732-5p, hsa-miR-6733-5p, hsa-miR-6735-3p, hsa-miR-6735-5p, hsa-miR-6736-5p, hsa-miR-6737-5p, hsa-miR-6739-5p, hsa-miR-6740-5p, hsa-miR-6741-3p, hsa-miR-6742-3p, hsa-miR-6744-5p, hsa-miR-6747-3p, hsa-miR-6747-5p, hsa-miR-6748-3p, hsa-miR-6749-5p, hsa-miR-6751-3p, hsa-miR-6751-5p, hsa-miR-6752-3p, hsa-miR-6752-5p, hsa-miR-6753-3p, hsa-miR-6753-5p, hsa-miR-6754-5p, hsa-miR-6757-3p, hsa-miR-6758-5p, hsa-miR-6759-5p,
hsa-miR-676-5p, hsa-miR-6760-5p, hsa-miR-6761-5p, hsa-miR-6762-3p, hsa-miR-6763-5p, hsa-miR-6764-3p, hsa-miR-6765-3p, hsa-miR-6765-5p, hsa-miR-6768-5p, hsa-miR-6770-5p, hsa-miR-6772-3p, hsa-miR-6776-5p, hsa-miR-6778-3p, hsa-miR-6778-5p, hsa-miR-6779-3p, hsa-miR-6779-5p, hsa-miR-6780a-5p, hsa-miR-6780b-5p, hsa-miR-6781-3p, hsa-miR-6782-3p, hsa-miR-6783-5p, hsa-miR-6784-3p, hsa-miR-6785-5p, hsa-miR-6787-5p, hsa-miR-6788-5p,
hsa-miR-6790-3p, hsa-miR-6790-5p, hsa-miR-6792-3p, hsa-miR-6792-5p, hsa-miR-6794-5p, hsa-miR-6795-5p, hsa-miR-6796-5p, hsa-miR-6797-5p, hsa-miR-6798-5p, hsa-miR-6799-3p, hsa-miR-6799-5p, hsa-miR-6800-5p, hsa-miR-6801-3p, hsa-miR-6801-5p, hsa-miR-6802-3p, hsa-miR-6802-5p, hsa-miR-6803-3p, hsa-miR-6803-5p, hsa-miR-6804-3p, hsa-miR-6804-5p, hsa-miR-6805-3p, hsa-miR-6805-5p, hsa-miR-6808-5p, hsa-miR-6809-3p, hsa-miR-6810-3p,
hsa-miR-6812-5p, hsa-miR-6815-5p, hsa-miR-6816-3p, hsa-miR-6816-5p, hsa-miR-6817-5p, hsa-miR-6818-5p, hsa-miR-6819-3p, hsa-miR-6819-5p, hsa-miR-6820-3p, hsa-miR-6821-3p, hsa-miR-6823-3p, hsa-miR-6824-3p, hsa-miR-6825-5p, hsa-miR-6827-3p, hsa-miR-6827-5p, hsa-miR-6828-3p, hsa-miR-6828-5p, hsa-miR-6829-5p, hsa-miR-6831-5p, hsa-miR-6832-5p, hsa-miR-6835-3p, hsa-miR-6835-5p, hsa-miR-6836-5p, hsa-miR-6838-5p, hsa-miR-6840-3p,
hsa-miR-6841-5p, hsa-miR-6842-5p, hsa-miR-6843-3p, hsa-miR-6847-3p, hsa-miR-6847-5p, hsa-miR-6848-3p, hsa-miR-6849-3p, hsa-miR-6849-5p, hsa-miR-6851-5p, hsa-miR-6853-5p, hsa-miR-6854-5p, hsa-miR-6855-5p, hsa-miR-6856-3p, hsa-miR-6856-5p, hsa-miR-6858-5p, hsa-miR-6859-5p, hsa-miR-6862-3p, hsa-miR-6864-3p, hsa-miR-6865-3p, hsa-miR-6865-5p, hsa-miR-6867-5p, hsa-miR-6868-3p, hsa-miR-6868-5p, hsa-miR-6870-5p, hsa-miR-6871-3p,
hsa-miR-6872-3p, hsa-miR-6873-5p, hsa-miR-6874-5p, hsa-miR-6875-5p, hsa-miR-6877-3p, hsa-miR-6878-3p, hsa-miR-6878-5p, hsa-miR-6879-5p, hsa-miR-6880-5p, hsa-miR-6882-3p, hsa-miR-6883-5p, hsa-miR-6884-3p, hsa-miR-6884-5p, hsa-miR-6885-3p, hsa-miR-6885-5p, hsa-miR-6886-3p, hsa-miR-6887-3p, hsa-miR-6887-5p, hsa-miR-6888-5p, hsa-miR-6891-5p, hsa-miR-6893-3p, hsa-miR-6893-5p, hsa-miR-6894-5p, hsa-miR-7-5p, hsa-miR-708-5p,
hsa-miR-7106-5p, hsa-miR-7107-3p, hsa-miR-7107-5p, hsa-miR-7109-5p, hsa-miR-711, hsa-miR-7110-5p, hsa-miR-7111-5p, hsa-miR-7112-3p, hsa-miR-7151-3p, hsa-miR-7152-5p, hsa-miR-7154-3p, hsa-miR-7155-5p, hsa-miR-7157-5p, hsa-miR-7162-3p, hsa-miR-744-3p, hsa-miR-744-5p, hsa-miR-758-5p, hsa-miR-761, hsa-miR-762, hsa-miR-764, hsa-miR-765, hsa-miR-766-3p, hsa-miR-766-5p, hsa-miR-767-3p, hsa-miR-767-5p,
hsa-miR-769-3p, hsa-miR-7703, hsa-miR-7704, hsa-miR-7706, hsa-miR-7843-5p, hsa-miR-7845-5p, hsa-miR-7847-3p, hsa-miR-7849-3p, hsa-miR-7853-5p, hsa-miR-7855-5p, hsa-miR-7973, hsa-miR-7974, hsa-miR-7976, hsa-miR-7977, hsa-miR-8054, hsa-miR-8063, hsa-miR-8064, hsa-miR-8066, hsa-miR-8067, hsa-miR-8068, hsa-miR-8069, hsa-miR-8071, hsa-miR-8073, hsa-miR-8078, hsa-miR-8080,
hsa-miR-8082, hsa-miR-8083, hsa-miR-8085, hsa-miR-8089, hsa-miR-8485, hsa-miR-873-3p, hsa-miR-873-5p, hsa-miR-874-3p, hsa-miR-875-3p, hsa-miR-876-3p, hsa-miR-877-3p, hsa-miR-877-5p, hsa-miR-885-3p, hsa-miR-885-5p, hsa-miR-887-5p, hsa-miR-888-5p, hsa-miR-890, hsa-miR-891a-3p, hsa-miR-891b, hsa-miR-892b, hsa-miR-892c-5p, hsa-miR-9-3p, hsa-miR-9-5p, hsa-miR-922, hsa-miR-92a-3p,
hsa-miR-92b-3p, hsa-miR-93-3p, hsa-miR-93-5p, hsa-miR-935, hsa-miR-938, hsa-miR-939-5p, hsa-miR-940, hsa-miR-941, hsa-miR-942-5p, hsa-miR-944, hsa-miR-95-3p, hsa-miR-9500, hsa-miR-96-5p, hsa-miR-98-5p
